negative regulation of macrophage differentiation
Bos taurus, Gene Ontology annotations

Any process that stops, prevents, or reduces the frequency, rate or extent of macrophage differentiation.

Identifier: GO:0045650
Synonyms: down regulation of macrophage differentiation; down-regulation of macrophage differentiation; downregulation of macrophage differentiation
Parent terms: is a negative regulation of myeloid leukocyte differentiation; is a regulation of macrophage differentiation
Regulates: negatively regulates macrophage differentiation
Aspect: biological process
Evidence codes: ISS sequence or structural similarity

Genes annotated directly (2):
- QKI (QKI, KH domain containing RNA binding): involved in, ISS
- ADIPOQ (adiponectin, C1Q and collagen domain containing): involved in, ISS
